# abnormal natural killer cell mediated cytotoxicity

Organism: Mus musculus
Source: Mouse Genome Informatics, Mammalian Phenotype annotations of single-gene genotypes

any anomaly in the process of directed killing of a target cell by a natural killer cell through the release of granules containing cytotoxic mediators or through the engagement of death receptors

Genes whose perturbation gives this phenotype (2):
- Ikzf1 (IKAROS family zinc finger 1): Ikzf1<m1Btlr>/Ikzf1<m1Btlr>
- Klra1 (killer cell lectin-like receptor, subfamily A, member 1): Klra1<tm1.1Wyok>/Klra1<tm1.1Wyok> PMID:28923946

Further genes annotated to more specific terms (71):
- 1700016L21Rik (RIKEN cDNA 1700016L21 gene)
- Cd226 (CD226 antigen)
- Cd244a (CD244 molecule A)
- Cd247 (CD247 antigen)
- Cd44 (CD44 antigen)
- Cebpg (CCAAT/enhancer binding protein gamma)
- Clnk (cytokine-dependent hematopoietic cell linker)
- Dtnbp1 (dystrobrevin binding protein 1)
- Elf4 (E74 like ETS transcription factor 4)
- Ets1 (Ets proto-oncogene 1, transcription factor)
- Fcer1g (Fc receptor, IgE, high affinity I, gamma polypeptide)
- Fcgr3 (Fc receptor, IgG, low affinity III)
- Foxq1 (forkhead box Q1)
- Gfi1 (growth factor independent 1 transcription repressor)
- Gm36723 (predicted gene, 36723)
- Gzmb (granzyme B)
- H2-M3 (histocompatibility 2, M region locus 3)
- Hcst (hematopoietic cell signal transducer)
- Ifnar1 (interferon (alpha and beta) receptor 1)
- Ifnar2 (interferon (alpha and beta) receptor 2)
- Ifng (interferon gamma)
- Il12a (interleukin 12a)
- Il12b (interleukin 12b)
- Il15 (interleukin 15)
- Il15ra (interleukin 15 receptor, alpha chain)
- Il18 (interleukin 18)
- Il18r1 (interleukin 18 receptor 1)
- Il2 (interleukin 2)
- Il21r (interleukin 21 receptor)
- Il2rg (interleukin 2 receptor, gamma chain)
- Inpp5d (inositol polyphosphate-5-phosphatase D)
- Irf1 (interferon regulatory factor 1)
- Itgal (integrin alpha L)
- Itgb2 (integrin beta 2)
- Kctd9 (potassium channel tetramerisation domain containing 9)
- Klra15 (killer cell lectin-like receptor, subfamily A, member 15)
- Klre1 (killer cell lectin-like receptor family E member 1)
- Klrk1 (killer cell lectin-like receptor subfamily K, member 1)
- Lcp2 (lymphocyte cytosolic protein 2)
- Lmbr1l (limb region 1 like)
- Lrba (LPS-responsive beige-like anchor)
- Ltbr (lymphotoxin B receptor)
- Lyst (lysosomal trafficking regulator)
- Map3k8 (mitogen-activated protein kinase kinase kinase 8)
- Ncr1 (natural cytotoxicity triggering receptor 1)
- Nfil3 (nuclear factor, interleukin 3, regulated)
- Plcg2 (phospholipase C, gamma 2)
- Prdx1 (peroxiredoxin 1)
- Prf1 (perforin 1 (pore forming protein))
- Prkdc (protein kinase, DNA activated, catalytic polypeptide)
- Rab27a (RAB27A, member RAS oncogene family)
- Rac2 (Rac family small GTPase 2)
- Rag1 (recombination activating 1)
- Rag2 (recombination activating gene 2)
- Rhbdd3 (rhomboid domain containing 3)
- Rnf19b (ring finger protein 19B)
- Sh2d1a (SH2 domain containing 1A)
- Sh2d1b1 (SH2 domain containing 1B1)
- Sh2d1b2 (SH2 domain containing 1B2)
- Slamf7 (SLAM family member 7)
- Snrnp40 (small nuclear ribonucleoprotein 40 (U5))
- Stat1 (signal transducer and activator of transcription 1)
- Stat5a (signal transducer and activator of transcription 5A)
- Stat5b (signal transducer and activator of transcription 5B)
- Stx11 (syntaxin 11)
- Tbx21 (T-box 21)
- Ticam1 (TIR domain containing adaptor molecule 1)
- Tlr9 (toll-like receptor 9)
- Tnfsf10 (tumor necrosis factor (ligand) superfamily, member 10)
- Tyrobp (TYRO protein tyrosine kinase binding protein)
- Vav1 (vav guanine nucleotide exchange factor 1)

Identifier: MP:0011719
Synonyms: abnormal natural killer cell mediated cell death; abnormal natural killer cell mediated cell killing; abnormal natural killer cell mediated cytolysis; abnormal natural killer-cell mediated cytolysis; abnormal NK cell mediated cell death; abnormal NK cell mediated cell killing
Parent terms: is a abnormal NK cell physiology
Child terms with annotated genes: increased natural killer cell mediated cytotoxicity (10); impaired natural killer cell mediated cytotoxicity (66); abnormal NK cell degranulation (5)
